Organism: Mus musculus
Source: Enrichr library MGI Mammalian Phenotype 2017
Set type: genes associated with a phenotype

Genes (9):
- Ern1 (endoplasmic reticulum to nucleus signalling 1)
- Gjb2 (gap junction protein, beta 2)
- Igf2 (insulin-like growth factor 2)
- Mir127 (microRNA 127)
- Slc2a3 (solute carrier family 2 (facilitated glucose transporter), member 3)
- Slc43a2 (solute carrier family 43, member 2)
- Slc52a3 (solute carrier protein family 52, member 3)
- Spint1 (serine protease inhibitor, Kunitz type 1)
- Syna (syncytin a)

Gene set: MP:0004265 abnormal placental transport
